# This Is The Rnaseq Data Result

Organism: Homo sapiens
Source: Enrichr library Enrichr Users Contributed Lists 2020
Set type: gene lists contributed by users
Resource: https://maayanlab.cloud/Enrichr

Genes (209):
MYOM3, SMOC1, SLN, SERPINB8, NOX4, SERPINI1, PRR32, TMEM176A, MYL2, KLHDC7A, FHL1, SPRED3, GAS1, TMEM179, CHRDL2, UCHL1, PLA2G5, CYP2E1, TMEM229A, DCLK3, S100A8, KRT18, ACSM3, ADRB3, APOE,
CDO1, C3, MAP2, FGFR4, KCNN3, ADAMTS15, IRX3, DIO3OS, F2R, NCALD, PRKAR2B, CIDEC, ARHGAP24, KIRREL3, PDE1C, RHPN2P1, SOD3, ALDH3A1, EDN3, ALDH1B1, KRT80, COCH, INMT, NPPC, SBSN,
TUBB4A, INHBB, KCNK3, SULF1, ASS1, ID2, HEY1, SLC25A1, FASN, BLNK, MGST1, TSHZ3, ABR, NUGGC, SLC25A34, NOTCH3, SERINC5, ADAMTS8, BDH1, RIPPLY3, ASPNAT, NAV1, SLC11A1, GPRASP2, SVEP1,
TMEM176B, PTPRZ1, GSTA2, ADIG, HTRA4, MYOZ2, CYP1B1, SLITRK5, CXCR4, C4B, VSTM2A, OLFML2A, IGFBP4, C1QTNF7, COL17A1, PTPRU, ARMCX5-GPRASP2, CFHR1, ZFP36L2, TMEM82, ALDH3B1, NRBP2, TENM4, CD14, CFH,
TMEFF2, NPR3, C4B_2, INPP5J, ADGRA3, HSD11B1, ID3, IRF5, CHRM3, ACSS3, FAM171B, ACP5, BCL2, FAH, DRP2, SCARA5, ESRRB, HSPB7, GSTA1, RAB15, CALCR, UGT1A1, VCAM1, FAM20A, TTYH1,
C4A, GLDN, AMPD3, LMO2, ACKR2, MYH7, LAMC3, HEPH, MYF5, ADIPOQ, CSRP3, CSDC2, FOXRED2, LPAR4, HEYL, PYGL, LCN2, GPX3, AGPAT2, PCK1, NTN5, HACD2, ALX4, PAX7, GSTA5,
IQSEC3, BMP6, CBS, CILP, CPA3, DTX4, NPAS2, ORM1, CLMN, GDF11, ORM2, PLIN1, IGFN1, ALDH3B2, PTCH2, MEDAG, CFD, ALDH1A3, SLC38A1, GLI2, RETN, CHODL, ANKRD2, GLIS3, SCN7A,
RHPN2, CEP128, HEY2, ROR1, TRIB3, GPNMB, ADCYAP1R1, FAM124A, NTN4, TNNC1, GSTA3, FREM1, SLC43A3, IL17RA, ANKRD1, IGSF1, ANGPTL4, RRAD, CASQ2, LTBP1, GEM, MRGPRG, CP, ADAMTS10, SOWAHC,
ANKRD29, TMEM255A, CRLF1, CD37, PTK7, MSC, CFHR2, AHR, ZDHHC23
